atox1
Homo sapiens, Harmonizome dataset GeneRIF Biological Term Annotations

antioxidant 1 copper chaperone. This gene encodes a copper chaperone that plays a role in copper homeostasis by binding and transporting cytosolic copper to ATPase proteins in the trans-Golgi network for later incorporation to the ceruloplasmin. This protein also functions as an antioxidant against superoxide and hydrogen peroxide, and therefore, may play a significant role in cancer carcinogenesis. Because of its cytogenetic location, this gene represents a candidate gene for 5q-syndrome. [provided by RefSeq, Jul 2008] (NCBI Entrez Gene Database, 475)

Set type: biological term
Association: gene-biological term associations from literature-supported statements describing functions of genes
Measurement: association by literature curation

Genes (8):
- CCS (copper chaperone for superoxide dismutase)
- GLRX (glutaredoxin)
- ATOX1 (antioxidant 1 copper chaperone)
- SOD3 (superoxide dismutase 3)
- ATP7A (ATPase copper transporting alpha)
- COX17 (cytochrome c oxidase copper chaperone COX17)
- COMMD1 (copper metabolism domain containing 1)
- ATP7B (ATPase copper transporting beta)
